Organism: Homo sapiens
Source: ChEA3 tissue library, lung
Content: genes co-expressed with the factor in samples of this tissue

Co-expressed genes (300):
ZNF670, TDP1, EIF2S1, SRP9, ZNF845, NPM1P12, BUB3, TPM3P6, SAAL1, ATP5F1CP1, ZW10, FASTKD2, ZNF799, ACTL6A, NUP54, RANBP6, ABCE1, BORA, FIGNL1, CEP57, ZNF92, CNOT7, ORC5, ZSCAN26, ZNF680,
ZNF816, VRK1, ZBTB33, ZNF138, LTN1, TFAM, COIL, ASF1A, THOC3, CCT8, PDCL3P5, RP11-366M4.11, PEX3, ZNF14, POC5, SP4, MYNN, EEF1GP2, HAUS1, ISOC1, EIF3M, TADA1, TTK, MMADHC, PLK4,
NXPH2, XRCC5, HMGB1P44, KRT8P13, RIOK2, PSMA1, HMGN2, CCNB1, PDIK1L, POGLUT2, WDSUB1, VTA1, CKAP2, MTFR2, ZNF627, COMMD2, TSN, ZFP1, MRPL39, AC125238.3, ALG6, ZMYM1, SKA3, BNIP3P17, RPS15AP17,
NCAPG, RFC4, TGDS, LTV1, CDC7, DPRXP4, XRCC4, NUDCD1, MDH1, UMPS, RIOK1, VBP1, KIF20B, CUL1, WDCP, RP11-841C19.1, SEPTIN7, CTD-2561J22.2, FAM217B, TOPBP1, MAD2L2, SLC35F2, GSKIP, SASS6, EXOSC9,
PPIL1, DCAF13, DDX39A, ZNF805, ZNF644, KNSTRN, ZZZ3, ZNF887P, FASTKD3, BLOC1S5-TXNDC5, UBA6, RP11-262M14.2, NDC1, ARL6IP1, ANKRD49, ZNF12, R3HCC1L, H2AZ1, CCNB2, PPIAP33, TIMM23, ZNF547, ZNF860, FBXO5, RP11-72J9.1,
CEBPZ, RP11-564D11.3, TRIP13, PSMC2, RP1-142O9.2, ZNF654, PPWD1, YWHAQ, ABHD10, DEK, NIF3L1, EIF5, ZSCAN9, SF3A3, CTD-3138B18.4, RP11-616L12.4, PSMB3P2, YEATS4, PGM2, CRNKL1, ZNF107, PPP2CA, TPMT, ETAA1, TAF9,
BCLAF1, KIF18A, PCID2, HPS3, NAA15, ASNSD1, PSMC6, ZNF134, ALKBH8, FARSB, CTB-187L3.1, LIN9, U2SURP, NUBP1, PDCL3P6, CTD-2014N11.2, TMX1, MTNAP1, CACYBP, ZNF510, PLAC1, SMC4, GPN1, CFAP20, CDC23,
MTERF3, SDHB, ATG3, NUP50, RRH, TAF1A, GTF3A, ZNF227, C18ORF21, MRPL19, UBR7, CNBP, USP1, SNW1, RP11-277I20.2, CCDC112, PRMT3, CKS2, MRPS9, PHB1P20, RPF2, MTND2P38, RP11-566F5.1, IMPA1, MRPS31,
AC006335.2, MRPL13, KLHL23, TAF7, CTD-2666L21.3, RAN, CTD-2027G2.1, RPL7, RWDD4P2, ZNF468, PET117, PAIP1, NMRAL1, SMC2, CBX3, H2AZ2, MATR3, ZDHHC6, LRRC40, UFSP2, SMARCAD1, ATP5PB, ERI2, CENPE, PTTG1,
RP11-525G12.1, CSE1L, PSMA2P2, HNRNPH2, SLC25A5, TYW1, CENPI, COPS5, UTP18, HMGB2, RIF1, NCBP1, ZNF730, ZNF195, RRM1, EXOSC8, TAF1B, RBM12, PSMG1, RP11-512M8.5, PPIL4, RRN3, NIFK, BTF3L4P2, PMS2P10,
PRPS2, RPL7P55, ZNF304, RP11-689E3.2, RP11-571M6.15, ORMDL1, EIF2B1, PYURF, STMN1, DSN1, MRPL35, SLC30A9, GRPEL1, BCCIP, CREB1, RNF34, FANCM, ELAC1, RNASEH2A, ZKSCAN4, KRT18P41, LCORL, NXT1P1, CTC-325H20.7, COPS4,
CTD-2620I22.2, RPL17P3, MRPL1, NUF2, PMS2P6, PSMC3, G3BP1, PRELID3B, RP11-454L9.2, RBM8A, ZNF702P, MRPL37, RP11-271C24.3, ZNF43, PMPCB, ZHX1-C8orf76, RP11-111K18.1, TIMM29, MRPL11, RNF113A, COPB1, SMIM15, SEM1P1, TMEM216, PPIAP6

Transcription factor: ZNF443 (zinc finger protein 443)
